Organism: Homo sapiens
Source: miEAA, GO Annotations indirect mature

microRNAs (1607):
hsa-let-7a-2-3p, hsa-let-7a-5p, hsa-let-7b-5p, hsa-let-7c-3p, hsa-let-7c-5p, hsa-let-7d-5p, hsa-let-7e-5p, hsa-let-7f-5p, hsa-let-7g-3p, hsa-let-7g-5p, hsa-let-7i-5p, hsa-miR-1-3p, hsa-miR-100-3p, hsa-miR-100-5p, hsa-miR-101-3p, hsa-miR-103a-2-5p, hsa-miR-103a-3p, hsa-miR-106a-3p, hsa-miR-106a-5p, hsa-miR-106b-5p, hsa-miR-107, hsa-miR-10a-5p, hsa-miR-10b-3p, hsa-miR-10b-5p, hsa-miR-1178-5p,
hsa-miR-1179, hsa-miR-1180-3p, hsa-miR-1183, hsa-miR-1197, hsa-miR-1199-5p, hsa-miR-1200, hsa-miR-1205, hsa-miR-1207-5p, hsa-miR-122-3p, hsa-miR-122-5p, hsa-miR-1224-3p, hsa-miR-1225-3p, hsa-miR-1225-5p, hsa-miR-1226-3p, hsa-miR-1226-5p, hsa-miR-1227-3p, hsa-miR-1228-3p, hsa-miR-1229-3p, hsa-miR-1229-5p, hsa-miR-122b-5p, hsa-miR-1231, hsa-miR-1233-5p, hsa-miR-1234-3p, hsa-miR-1236-3p, hsa-miR-1237-5p,
hsa-miR-1238-3p, hsa-miR-124-3p, hsa-miR-1245a, hsa-miR-1245b-3p, hsa-miR-1246, hsa-miR-1247-3p, hsa-miR-1249-3p, hsa-miR-1249-5p, hsa-miR-1250-3p, hsa-miR-1250-5p, hsa-miR-1252-3p, hsa-miR-1252-5p, hsa-miR-1253, hsa-miR-1255a, hsa-miR-1255b-5p, hsa-miR-1257, hsa-miR-125a-3p, hsa-miR-125a-5p, hsa-miR-125b-5p, hsa-miR-126-3p, hsa-miR-126-5p, hsa-miR-1260b, hsa-miR-1261, hsa-miR-1263, hsa-miR-1265,
hsa-miR-1266-3p, hsa-miR-1266-5p, hsa-miR-1267, hsa-miR-1268a, hsa-miR-127-3p, hsa-miR-1270, hsa-miR-1271-3p, hsa-miR-1271-5p, hsa-miR-1272, hsa-miR-1273h-5p, hsa-miR-1275, hsa-miR-1276, hsa-miR-1277-5p, hsa-miR-128-1-5p, hsa-miR-128-2-5p, hsa-miR-128-3p, hsa-miR-1281, hsa-miR-1283, hsa-miR-1285-5p, hsa-miR-1286, hsa-miR-1287-5p, hsa-miR-1288-3p, hsa-miR-1288-5p, hsa-miR-1289, hsa-miR-129-1-3p,
hsa-miR-129-2-3p, hsa-miR-129-5p, hsa-miR-1292-3p, hsa-miR-1293, hsa-miR-1296-3p, hsa-miR-1296-5p, hsa-miR-1297, hsa-miR-1301-3p, hsa-miR-1302, hsa-miR-1303, hsa-miR-1304-3p, hsa-miR-1304-5p, hsa-miR-1305, hsa-miR-130a-3p, hsa-miR-130b-3p, hsa-miR-130b-5p, hsa-miR-132-3p, hsa-miR-1321, hsa-miR-1324, hsa-miR-133a-3p, hsa-miR-133a-5p, hsa-miR-133b, hsa-miR-134-5p, hsa-miR-1343-3p, hsa-miR-1343-5p,
hsa-miR-135a-5p, hsa-miR-135b-3p, hsa-miR-136-3p, hsa-miR-137-3p, hsa-miR-138-1-3p, hsa-miR-138-2-3p, hsa-miR-138-5p, hsa-miR-139-3p, hsa-miR-139-5p, hsa-miR-140-3p, hsa-miR-140-5p, hsa-miR-141-3p, hsa-miR-142-3p, hsa-miR-142-5p, hsa-miR-143-3p, hsa-miR-143-5p, hsa-miR-144-3p, hsa-miR-145-3p, hsa-miR-145-5p, hsa-miR-1468-3p, hsa-miR-146a-3p, hsa-miR-146a-5p, hsa-miR-146b-5p, hsa-miR-147a, hsa-miR-148a-3p,
hsa-miR-148a-5p, hsa-miR-148b-3p, hsa-miR-149-3p, hsa-miR-149-5p, hsa-miR-150-5p, hsa-miR-152-3p, hsa-miR-153-3p, hsa-miR-153-5p, hsa-miR-1538, hsa-miR-155-3p, hsa-miR-155-5p, hsa-miR-15a-5p, hsa-miR-15b-5p, hsa-miR-16-2-3p, hsa-miR-16-5p, hsa-miR-17-3p, hsa-miR-17-5p, hsa-miR-181a-5p, hsa-miR-181b-2-3p, hsa-miR-181b-3p, hsa-miR-181b-5p, hsa-miR-181c-5p, hsa-miR-181d-5p, hsa-miR-182-5p, hsa-miR-1825,
hsa-miR-1827, hsa-miR-184, hsa-miR-185-3p, hsa-miR-185-5p, hsa-miR-186-3p, hsa-miR-186-5p, hsa-miR-187-3p, hsa-miR-18a-3p, hsa-miR-18a-5p, hsa-miR-18b-3p, hsa-miR-18b-5p, hsa-miR-1908-5p, hsa-miR-1909-3p, hsa-miR-190a-3p, hsa-miR-190a-5p, hsa-miR-190b-5p, hsa-miR-191-5p, hsa-miR-1910-3p, hsa-miR-1913, hsa-miR-1914-3p, hsa-miR-1915-3p, hsa-miR-1915-5p, hsa-miR-192-3p, hsa-miR-192-5p, hsa-miR-193a-3p,
hsa-miR-193a-5p, hsa-miR-193b-3p, hsa-miR-194-3p, hsa-miR-194-5p, hsa-miR-195-3p, hsa-miR-195-5p, hsa-miR-196a-3p, hsa-miR-196a-5p, hsa-miR-196b-5p, hsa-miR-197-3p, hsa-miR-197-5p, hsa-miR-1972, hsa-miR-1976, hsa-miR-198, hsa-miR-199a-3p, hsa-miR-199a-5p, hsa-miR-199b-5p, hsa-miR-19a-3p, hsa-miR-19a-5p, hsa-miR-19b-1-5p, hsa-miR-19b-2-5p, hsa-miR-19b-3p, hsa-miR-200a-3p, hsa-miR-200b-3p, hsa-miR-200c-3p,
hsa-miR-200c-5p, hsa-miR-202-3p, hsa-miR-203a-3p, hsa-miR-203a-5p, hsa-miR-203b-3p, hsa-miR-203b-5p, hsa-miR-204-5p, hsa-miR-205-3p, hsa-miR-205-5p, hsa-miR-2052, hsa-miR-206, hsa-miR-20a-5p, hsa-miR-20b-3p, hsa-miR-20b-5p, hsa-miR-21-5p, hsa-miR-210-3p, hsa-miR-210-5p, hsa-miR-211-3p, hsa-miR-211-5p, hsa-miR-2110, hsa-miR-2113, hsa-miR-2114-3p, hsa-miR-2114-5p, hsa-miR-2115-5p, hsa-miR-2116-3p,
hsa-miR-2116-5p, hsa-miR-2117, hsa-miR-212-5p, hsa-miR-214-3p, hsa-miR-214-5p, hsa-miR-215-5p, hsa-miR-216a-3p, hsa-miR-216b-3p, hsa-miR-216b-5p, hsa-miR-218-5p, hsa-miR-219b-3p, hsa-miR-22-3p, hsa-miR-22-5p, hsa-miR-221-3p, hsa-miR-221-5p, hsa-miR-222-3p, hsa-miR-223-3p, hsa-miR-223-5p, hsa-miR-224-3p, hsa-miR-2276-5p, hsa-miR-2277-3p, hsa-miR-2277-5p, hsa-miR-2278, hsa-miR-2355-3p, hsa-miR-2355-5p,
hsa-miR-2392, hsa-miR-23a-5p, hsa-miR-23b-3p, hsa-miR-23b-5p, hsa-miR-24-1-5p, hsa-miR-24-2-5p, hsa-miR-24-3p, hsa-miR-2467-3p, hsa-miR-2467-5p, hsa-miR-25-3p, hsa-miR-25-5p, hsa-miR-2681-3p, hsa-miR-2681-5p, hsa-miR-2682-5p, hsa-miR-26a-5p, hsa-miR-26b-5p, hsa-miR-27a-3p, hsa-miR-27b-3p, hsa-miR-28-5p, hsa-miR-2861, hsa-miR-296-3p, hsa-miR-296-5p, hsa-miR-297, hsa-miR-299-3p, hsa-miR-29a-3p,
hsa-miR-29b-2-5p, hsa-miR-29b-3p, hsa-miR-29c-3p, hsa-miR-29c-5p, hsa-miR-301a-3p, hsa-miR-301a-5p, hsa-miR-301b-3p, hsa-miR-301b-5p, hsa-miR-302a-3p, hsa-miR-302b-3p, hsa-miR-302b-5p, hsa-miR-302c-3p, hsa-miR-302c-5p, hsa-miR-302d-3p, hsa-miR-302d-5p, hsa-miR-302e, hsa-miR-302f, hsa-miR-3064-3p, hsa-miR-3064-5p, hsa-miR-3065-3p, hsa-miR-3074-3p, hsa-miR-30a-3p, hsa-miR-30a-5p, hsa-miR-30b-3p, hsa-miR-30b-5p,
hsa-miR-30c-1-3p, hsa-miR-30c-2-3p, hsa-miR-30c-5p, hsa-miR-30d-3p, hsa-miR-30d-5p, hsa-miR-30e-3p, hsa-miR-30e-5p, hsa-miR-31-5p, hsa-miR-3115, hsa-miR-3116, hsa-miR-3118, hsa-miR-3120-5p, hsa-miR-3121-3p, hsa-miR-3121-5p, hsa-miR-3123, hsa-miR-3124-3p, hsa-miR-3125, hsa-miR-3126-5p, hsa-miR-3127-5p, hsa-miR-3128, hsa-miR-3130-3p, hsa-miR-3130-5p, hsa-miR-3131, hsa-miR-3132, hsa-miR-3133,
hsa-miR-3134, hsa-miR-3135a, hsa-miR-3135b, hsa-miR-3137, hsa-miR-3138, hsa-miR-3139, hsa-miR-3141, hsa-miR-3143, hsa-miR-3144-5p, hsa-miR-3150a-3p, hsa-miR-3150a-5p, hsa-miR-3150b-3p, hsa-miR-3150b-5p, hsa-miR-3151-5p, hsa-miR-3152-3p, hsa-miR-3154, hsa-miR-3157-5p, hsa-miR-3160-3p, hsa-miR-3161, hsa-miR-3163, hsa-miR-3164, hsa-miR-3165, hsa-miR-3169, hsa-miR-3173-5p, hsa-miR-3174,
hsa-miR-3175, hsa-miR-3177-3p, hsa-miR-3177-5p, hsa-miR-3178, hsa-miR-3179, hsa-miR-3180, hsa-miR-3180-3p, hsa-miR-3180-5p, hsa-miR-3181, hsa-miR-3182, hsa-miR-3183, hsa-miR-3184-5p, hsa-miR-3185, hsa-miR-3188, hsa-miR-3189-3p, hsa-miR-3189-5p, hsa-miR-3190-3p, hsa-miR-3190-5p, hsa-miR-3191-3p, hsa-miR-3192-5p, hsa-miR-3194-3p, hsa-miR-3194-5p, hsa-miR-3196, hsa-miR-3197, hsa-miR-3198,
hsa-miR-3199, hsa-miR-32-5p, hsa-miR-3202, hsa-miR-320a-3p, hsa-miR-320c, hsa-miR-320e, hsa-miR-323a-5p, hsa-miR-324-3p, hsa-miR-324-5p, hsa-miR-325, hsa-miR-328-3p, hsa-miR-328-5p, hsa-miR-329-3p, hsa-miR-330-3p, hsa-miR-330-5p, hsa-miR-331-3p, hsa-miR-335-3p, hsa-miR-335-5p, hsa-miR-338-3p, hsa-miR-338-5p, hsa-miR-339-3p, hsa-miR-339-5p, hsa-miR-33a-5p, hsa-miR-340-3p, hsa-miR-340-5p,
hsa-miR-342-3p, hsa-miR-342-5p, hsa-miR-345-5p, hsa-miR-346, hsa-miR-34a-5p, hsa-miR-34b-5p, hsa-miR-3529-3p, hsa-miR-3529-5p, hsa-miR-3606-3p, hsa-miR-3606-5p, hsa-miR-3609, hsa-miR-361-3p, hsa-miR-361-5p, hsa-miR-3611, hsa-miR-3612, hsa-miR-3613-3p, hsa-miR-3614-3p, hsa-miR-3614-5p, hsa-miR-3616-3p, hsa-miR-3617-3p, hsa-miR-3619-3p, hsa-miR-3619-5p, hsa-miR-362-3p, hsa-miR-362-5p, hsa-miR-3620-3p,
hsa-miR-3621, hsa-miR-3622a-3p, hsa-miR-3622b-3p, hsa-miR-3622b-5p, hsa-miR-363-3p, hsa-miR-363-5p, hsa-miR-3646, hsa-miR-3648, hsa-miR-3650, hsa-miR-3651, hsa-miR-3652, hsa-miR-3655, hsa-miR-3657, hsa-miR-3658, hsa-miR-365a-3p, hsa-miR-365a-5p, hsa-miR-365b-3p, hsa-miR-365b-5p, hsa-miR-3660, hsa-miR-3661, hsa-miR-3662, hsa-miR-3663-5p, hsa-miR-3664-3p, hsa-miR-3664-5p, hsa-miR-3665,
hsa-miR-3666, hsa-miR-3667-3p, hsa-miR-3668, hsa-miR-367-3p, hsa-miR-367-5p, hsa-miR-3670, hsa-miR-3671, hsa-miR-3672, hsa-miR-3674, hsa-miR-3675-3p, hsa-miR-3675-5p, hsa-miR-3677-5p, hsa-miR-3679-3p, hsa-miR-3680-3p, hsa-miR-3681-3p, hsa-miR-3682-3p, hsa-miR-3685, hsa-miR-3688-3p, hsa-miR-3688-5p, hsa-miR-3689a-3p, hsa-miR-3689a-5p, hsa-miR-3689b-3p, hsa-miR-3689b-5p, hsa-miR-3689c, hsa-miR-3689d,
hsa-miR-3689e, hsa-miR-3689f, hsa-miR-369-3p, hsa-miR-3690, hsa-miR-3691-5p, hsa-miR-3692-3p, hsa-miR-370-3p, hsa-miR-3714, hsa-miR-371a-5p, hsa-miR-371b-3p, hsa-miR-372-3p, hsa-miR-373-3p, hsa-miR-374a-3p, hsa-miR-374a-5p, hsa-miR-374b-5p, hsa-miR-374c-5p, hsa-miR-375-3p, hsa-miR-376a-2-5p, hsa-miR-377-3p, hsa-miR-377-5p, hsa-miR-378a-3p, hsa-miR-378a-5p, hsa-miR-379-3p, hsa-miR-379-5p, hsa-miR-380-3p,
hsa-miR-381-5p, hsa-miR-382-3p, hsa-miR-383-3p, hsa-miR-383-5p, hsa-miR-384, hsa-miR-3907, hsa-miR-3908, hsa-miR-3909, hsa-miR-3910, hsa-miR-3911, hsa-miR-3912-3p, hsa-miR-3916, hsa-miR-3918, hsa-miR-3921, hsa-miR-3924, hsa-miR-3925-3p, hsa-miR-3925-5p, hsa-miR-3926, hsa-miR-3927-3p, hsa-miR-3928-3p, hsa-miR-3929, hsa-miR-3934-3p, hsa-miR-3934-5p, hsa-miR-3936, hsa-miR-3937,
hsa-miR-3940-5p, hsa-miR-3941, hsa-miR-3942-3p, hsa-miR-3942-5p, hsa-miR-3943, hsa-miR-3944-5p, hsa-miR-3960, hsa-miR-3975, hsa-miR-3977, hsa-miR-410-3p, hsa-miR-411-3p, hsa-miR-411-5p, hsa-miR-421, hsa-miR-423-3p, hsa-miR-423-5p, hsa-miR-424-5p, hsa-miR-425-5p, hsa-miR-4251, hsa-miR-4252, hsa-miR-4254, hsa-miR-4256, hsa-miR-4257, hsa-miR-4258, hsa-miR-4261, hsa-miR-4262,
hsa-miR-4266, hsa-miR-4267, hsa-miR-4268, hsa-miR-4270, hsa-miR-4271, hsa-miR-4272, hsa-miR-4273, hsa-miR-4277, hsa-miR-4278, hsa-miR-4279, hsa-miR-4280, hsa-miR-4281, hsa-miR-4282, hsa-miR-4284, hsa-miR-4286, hsa-miR-4287, hsa-miR-4288, hsa-miR-429, hsa-miR-4290, hsa-miR-4293, hsa-miR-4294, hsa-miR-4295, hsa-miR-4298, hsa-miR-4299, hsa-miR-4301,
hsa-miR-4302, hsa-miR-4303, hsa-miR-4306, hsa-miR-4307, hsa-miR-4309, hsa-miR-431-5p, hsa-miR-4310, hsa-miR-4311, hsa-miR-4313, hsa-miR-4316, hsa-miR-4318, hsa-miR-432-5p, hsa-miR-4324, hsa-miR-4325, hsa-miR-4326, hsa-miR-4327, hsa-miR-4329, hsa-miR-4420, hsa-miR-4421, hsa-miR-4422, hsa-miR-4423-5p, hsa-miR-4426, hsa-miR-4430, hsa-miR-4432, hsa-miR-4433a-3p,
hsa-miR-4433a-5p, hsa-miR-4433b-3p, hsa-miR-4433b-5p, hsa-miR-4434, hsa-miR-4435, hsa-miR-4438, hsa-miR-4441, hsa-miR-4443, hsa-miR-4445-5p, hsa-miR-4446-3p, hsa-miR-4446-5p, hsa-miR-4447, hsa-miR-4448, hsa-miR-4450, hsa-miR-4451, hsa-miR-4452, hsa-miR-4455, hsa-miR-4456, hsa-miR-4458, hsa-miR-4460, hsa-miR-4465, hsa-miR-4466, hsa-miR-4467, hsa-miR-4469, hsa-miR-4472,
hsa-miR-4473, hsa-miR-4475, hsa-miR-4476, hsa-miR-4477a, hsa-miR-4478, hsa-miR-448, hsa-miR-4480, hsa-miR-4481, hsa-miR-4482-3p, hsa-miR-4482-5p, hsa-miR-4483, hsa-miR-4484, hsa-miR-4485-5p, hsa-miR-4486, hsa-miR-4487, hsa-miR-4488, hsa-miR-4491, hsa-miR-4492, hsa-miR-4493, hsa-miR-4495, hsa-miR-4496, hsa-miR-4498, hsa-miR-449c-5p, hsa-miR-4500, hsa-miR-4501,
hsa-miR-4502, hsa-miR-4503, hsa-miR-4504, hsa-miR-4505, hsa-miR-4506, hsa-miR-4507, hsa-miR-4508, hsa-miR-4509, hsa-miR-450a-1-3p, hsa-miR-450a-2-3p, hsa-miR-450b-5p, hsa-miR-4510, hsa-miR-4511, hsa-miR-4514, hsa-miR-4516, hsa-miR-4518, hsa-miR-4519, hsa-miR-451b, hsa-miR-452-5p, hsa-miR-4522, hsa-miR-4524a-3p, hsa-miR-4524a-5p, hsa-miR-4524b-3p, hsa-miR-4524b-5p, hsa-miR-4525,
hsa-miR-4526, hsa-miR-4530, hsa-miR-4531, hsa-miR-4533, hsa-miR-4534, hsa-miR-4536-5p, hsa-miR-4537, hsa-miR-4539, hsa-miR-454-3p, hsa-miR-455-3p, hsa-miR-4632-3p, hsa-miR-4633-3p, hsa-miR-4633-5p, hsa-miR-4635, hsa-miR-4639-3p, hsa-miR-4640-3p, hsa-miR-4640-5p, hsa-miR-4642, hsa-miR-4643, hsa-miR-4644, hsa-miR-4645-3p, hsa-miR-4645-5p, hsa-miR-4646-3p, hsa-miR-4647, hsa-miR-4649-3p,
hsa-miR-4649-5p, hsa-miR-4650-3p, hsa-miR-4650-5p, hsa-miR-4651, hsa-miR-4652-3p, hsa-miR-4652-5p, hsa-miR-4653-3p, hsa-miR-4653-5p, hsa-miR-4656, hsa-miR-4657, hsa-miR-4659a-3p, hsa-miR-4659a-5p, hsa-miR-4659b-3p, hsa-miR-4659b-5p, hsa-miR-466, hsa-miR-4660, hsa-miR-4662a-5p, hsa-miR-4662b, hsa-miR-4663, hsa-miR-4664-5p, hsa-miR-4665-5p, hsa-miR-4666a-5p, hsa-miR-4666b, hsa-miR-4667-3p, hsa-miR-4668-3p,
hsa-miR-4668-5p, hsa-miR-4669, hsa-miR-4670-3p, hsa-miR-4671-3p, hsa-miR-4673, hsa-miR-4675, hsa-miR-4676-3p, hsa-miR-4676-5p, hsa-miR-4677-5p, hsa-miR-4680-5p, hsa-miR-4682, hsa-miR-4684-5p, hsa-miR-4685-3p, hsa-miR-4685-5p, hsa-miR-4687-5p, hsa-miR-4688, hsa-miR-4689, hsa-miR-4690-5p, hsa-miR-4691-3p, hsa-miR-4691-5p, hsa-miR-4692, hsa-miR-4693-5p, hsa-miR-4694-3p, hsa-miR-4694-5p, hsa-miR-4695-3p,
hsa-miR-4695-5p, hsa-miR-4696, hsa-miR-4697-5p, hsa-miR-4699-3p, hsa-miR-4699-5p, hsa-miR-4703-3p, hsa-miR-4703-5p, hsa-miR-4704-5p, hsa-miR-4706, hsa-miR-4707-3p, hsa-miR-4708-3p, hsa-miR-4708-5p, hsa-miR-4709-5p, hsa-miR-4710, hsa-miR-4712-5p, hsa-miR-4713-5p, hsa-miR-4714-5p, hsa-miR-4715-3p, hsa-miR-4716-3p, hsa-miR-4716-5p, hsa-miR-4719, hsa-miR-4720-3p, hsa-miR-4721, hsa-miR-4722-3p, hsa-miR-4722-5p,
hsa-miR-4723-3p, hsa-miR-4723-5p, hsa-miR-4724-5p, hsa-miR-4725-3p, hsa-miR-4726-3p, hsa-miR-4726-5p, hsa-miR-4727-3p, hsa-miR-4727-5p, hsa-miR-4728-3p, hsa-miR-4728-5p, hsa-miR-4729, hsa-miR-4731-5p, hsa-miR-4734, hsa-miR-4735-3p, hsa-miR-4736, hsa-miR-4738-3p, hsa-miR-4739, hsa-miR-4740-3p, hsa-miR-4741, hsa-miR-4742-3p, hsa-miR-4743-3p, hsa-miR-4744, hsa-miR-4745-3p, hsa-miR-4745-5p, hsa-miR-4746-3p,
hsa-miR-4747-3p, hsa-miR-4747-5p, hsa-miR-4749-3p, hsa-miR-4749-5p, hsa-miR-4753-3p, hsa-miR-4755-3p, hsa-miR-4755-5p, hsa-miR-4756-5p, hsa-miR-4757-5p, hsa-miR-4758-3p, hsa-miR-4760-3p, hsa-miR-4760-5p, hsa-miR-4761-5p, hsa-miR-4762-3p, hsa-miR-4762-5p, hsa-miR-4763-3p, hsa-miR-4763-5p, hsa-miR-4764-5p, hsa-miR-4766-5p, hsa-miR-4768-3p, hsa-miR-4768-5p, hsa-miR-4769-3p, hsa-miR-4770, hsa-miR-4772-3p, hsa-miR-4772-5p,
hsa-miR-4773, hsa-miR-4774-5p, hsa-miR-4775, hsa-miR-4776-3p, hsa-miR-4776-5p, hsa-miR-4777-3p, hsa-miR-4777-5p, hsa-miR-4778-3p, hsa-miR-4779, hsa-miR-4781-3p, hsa-miR-4783-5p, hsa-miR-4784, hsa-miR-4786-5p, hsa-miR-4788, hsa-miR-4789-3p, hsa-miR-4789-5p, hsa-miR-4790-3p, hsa-miR-4793-3p, hsa-miR-4793-5p, hsa-miR-4795-5p, hsa-miR-4796-3p, hsa-miR-4797-3p, hsa-miR-4797-5p, hsa-miR-4799-5p, hsa-miR-4800-5p,
hsa-miR-4802-3p, hsa-miR-4802-5p, hsa-miR-4803, hsa-miR-4804-3p, hsa-miR-483-3p, hsa-miR-483-5p, hsa-miR-484, hsa-miR-485-3p, hsa-miR-485-5p, hsa-miR-486-3p, hsa-miR-487a-5p, hsa-miR-487b-5p, hsa-miR-488-3p, hsa-miR-490-3p, hsa-miR-491-5p, hsa-miR-492, hsa-miR-493-5p, hsa-miR-494-3p, hsa-miR-495-5p, hsa-miR-497-5p, hsa-miR-4999-3p, hsa-miR-499a-3p, hsa-miR-499b-3p, hsa-miR-5000-5p, hsa-miR-5001-3p,
hsa-miR-5001-5p, hsa-miR-5002-3p, hsa-miR-5002-5p, hsa-miR-5003-5p, hsa-miR-5004-5p, hsa-miR-5006-3p, hsa-miR-5007-5p, hsa-miR-5008-5p, hsa-miR-500a-3p, hsa-miR-500a-5p, hsa-miR-500b-3p, hsa-miR-500b-5p, hsa-miR-5010-3p, hsa-miR-5010-5p, hsa-miR-5011-5p, hsa-miR-502-5p, hsa-miR-503-5p, hsa-miR-504-3p, hsa-miR-505-3p, hsa-miR-505-5p, hsa-miR-506-3p, hsa-miR-506-5p, hsa-miR-507, hsa-miR-508-3p, hsa-miR-508-5p,
hsa-miR-5087, hsa-miR-5088-5p, hsa-miR-5089-3p, hsa-miR-5089-5p, hsa-miR-509-3p, hsa-miR-5090, hsa-miR-5093, hsa-miR-510-3p, hsa-miR-5100, hsa-miR-511-3p, hsa-miR-511-5p, hsa-miR-512-3p, hsa-miR-513a-3p, hsa-miR-513a-5p, hsa-miR-513b-5p, hsa-miR-513c-3p, hsa-miR-515-5p, hsa-miR-516b-5p, hsa-miR-517-5p, hsa-miR-5186, hsa-miR-5189-3p, hsa-miR-518d-5p, hsa-miR-518e-5p, hsa-miR-518f-5p, hsa-miR-5193,
hsa-miR-5194, hsa-miR-5195-3p, hsa-miR-5195-5p, hsa-miR-5196-5p, hsa-miR-5197-5p, hsa-miR-519a-3p, hsa-miR-519a-5p, hsa-miR-519b-3p, hsa-miR-519b-5p, hsa-miR-519c-3p, hsa-miR-519c-5p, hsa-miR-519d-3p, hsa-miR-519d-5p, hsa-miR-519e-5p, hsa-miR-520a-3p, hsa-miR-520a-5p, hsa-miR-520b-3p, hsa-miR-520c-3p, hsa-miR-520c-5p, hsa-miR-520d-3p, hsa-miR-520d-5p, hsa-miR-520e-3p, hsa-miR-520f-5p, hsa-miR-520g-3p, hsa-miR-520h,
hsa-miR-522-3p, hsa-miR-522-5p, hsa-miR-523-5p, hsa-miR-524-5p, hsa-miR-525-5p, hsa-miR-526a-5p, hsa-miR-526b-3p, hsa-miR-526b-5p, hsa-miR-532-3p, hsa-miR-532-5p, hsa-miR-539-3p, hsa-miR-539-5p, hsa-miR-541-3p, hsa-miR-541-5p, hsa-miR-542-3p, hsa-miR-542-5p, hsa-miR-543, hsa-miR-544b, hsa-miR-545-3p, hsa-miR-545-5p, hsa-miR-548a-3p, hsa-miR-548a-5p, hsa-miR-548aa, hsa-miR-548ab, hsa-miR-548ac,
hsa-miR-548ad-5p, hsa-miR-548ae-3p, hsa-miR-548ae-5p, hsa-miR-548ag, hsa-miR-548ah-3p, hsa-miR-548ah-5p, hsa-miR-548ai, hsa-miR-548aj-3p, hsa-miR-548aj-5p, hsa-miR-548ak, hsa-miR-548am-3p, hsa-miR-548am-5p, hsa-miR-548an, hsa-miR-548ao-5p, hsa-miR-548ap-3p, hsa-miR-548ap-5p, hsa-miR-548aq-3p, hsa-miR-548aq-5p, hsa-miR-548ar-3p, hsa-miR-548ar-5p, hsa-miR-548as-3p, hsa-miR-548as-5p, hsa-miR-548at-3p, hsa-miR-548at-5p, hsa-miR-548au-5p,
hsa-miR-548av-3p, hsa-miR-548av-5p, hsa-miR-548aw, hsa-miR-548ax, hsa-miR-548ay-3p, hsa-miR-548ay-5p, hsa-miR-548az-3p, hsa-miR-548az-5p, hsa-miR-548b-3p, hsa-miR-548b-5p, hsa-miR-548ba, hsa-miR-548bb-3p, hsa-miR-548bb-5p, hsa-miR-548c-3p, hsa-miR-548c-5p, hsa-miR-548d-3p, hsa-miR-548d-5p, hsa-miR-548e-3p, hsa-miR-548e-5p, hsa-miR-548f-3p, hsa-miR-548f-5p, hsa-miR-548g-3p, hsa-miR-548g-5p, hsa-miR-548h-3p, hsa-miR-548h-5p,
hsa-miR-548i, hsa-miR-548j-3p, hsa-miR-548j-5p, hsa-miR-548k, hsa-miR-548l, hsa-miR-548m, hsa-miR-548o-5p, hsa-miR-548p, hsa-miR-548s, hsa-miR-548t-3p, hsa-miR-548t-5p, hsa-miR-548v, hsa-miR-548w, hsa-miR-548x-3p, hsa-miR-548x-5p, hsa-miR-548y, hsa-miR-548z, hsa-miR-549a-3p, hsa-miR-550a-3-5p, hsa-miR-550a-3p, hsa-miR-550a-5p, hsa-miR-550b-3p, hsa-miR-551b-5p, hsa-miR-552-3p, hsa-miR-552-5p,
hsa-miR-555, hsa-miR-556-3p, hsa-miR-557, hsa-miR-5579-5p, hsa-miR-558, hsa-miR-5580-3p, hsa-miR-5580-5p, hsa-miR-5582-3p, hsa-miR-5582-5p, hsa-miR-5583-3p, hsa-miR-5584-5p, hsa-miR-5585-5p, hsa-miR-5586-5p, hsa-miR-5587-3p, hsa-miR-5588-3p, hsa-miR-5589-3p, hsa-miR-5589-5p, hsa-miR-559, hsa-miR-5590-3p, hsa-miR-561-3p, hsa-miR-562, hsa-miR-564, hsa-miR-567, hsa-miR-5680, hsa-miR-5681a,
hsa-miR-5682, hsa-miR-5683, hsa-miR-5684, hsa-miR-5689, hsa-miR-569, hsa-miR-5690, hsa-miR-5692a, hsa-miR-5692b, hsa-miR-5692c, hsa-miR-5693, hsa-miR-5694, hsa-miR-5695, hsa-miR-5696, hsa-miR-5697, hsa-miR-5698, hsa-miR-5699-3p, hsa-miR-5699-5p, hsa-miR-570-3p, hsa-miR-570-5p, hsa-miR-5702, hsa-miR-5703, hsa-miR-5739, hsa-miR-574-5p, hsa-miR-575, hsa-miR-576-3p,
hsa-miR-577, hsa-miR-5787, hsa-miR-579-3p, hsa-miR-580-3p, hsa-miR-580-5p, hsa-miR-581, hsa-miR-582-3p, hsa-miR-582-5p, hsa-miR-583, hsa-miR-584-3p, hsa-miR-585-5p, hsa-miR-586, hsa-miR-589-3p, hsa-miR-590-3p, hsa-miR-591, hsa-miR-592, hsa-miR-593-3p, hsa-miR-596, hsa-miR-597-5p, hsa-miR-599, hsa-miR-603, hsa-miR-604, hsa-miR-605-5p, hsa-miR-6069, hsa-miR-607,
hsa-miR-6073, hsa-miR-6076, hsa-miR-6077, hsa-miR-6078, hsa-miR-6079, hsa-miR-608, hsa-miR-6081, hsa-miR-6083, hsa-miR-6085, hsa-miR-6086, hsa-miR-6088, hsa-miR-6089, hsa-miR-609, hsa-miR-6090, hsa-miR-611, hsa-miR-6124, hsa-miR-6127, hsa-miR-6128, hsa-miR-6129, hsa-miR-613, hsa-miR-6130, hsa-miR-6131, hsa-miR-6132, hsa-miR-6133, hsa-miR-6134,
hsa-miR-615-3p, hsa-miR-615-5p, hsa-miR-6165, hsa-miR-617, hsa-miR-618, hsa-miR-619-3p, hsa-miR-619-5p, hsa-miR-620, hsa-miR-621, hsa-miR-624-3p, hsa-miR-624-5p, hsa-miR-625-3p, hsa-miR-625-5p, hsa-miR-626, hsa-miR-628-3p, hsa-miR-628-5p, hsa-miR-629-5p, hsa-miR-630, hsa-miR-631, hsa-miR-632, hsa-miR-633, hsa-miR-635, hsa-miR-640, hsa-miR-642a-5p, hsa-miR-643,
hsa-miR-644a, hsa-miR-645, hsa-miR-646, hsa-miR-647, hsa-miR-649, hsa-miR-6499-3p, hsa-miR-650, hsa-miR-6500-3p, hsa-miR-6500-5p, hsa-miR-6501-3p, hsa-miR-6501-5p, hsa-miR-6504-3p, hsa-miR-6504-5p, hsa-miR-6505-3p, hsa-miR-6505-5p, hsa-miR-6506-5p, hsa-miR-6507-3p, hsa-miR-6507-5p, hsa-miR-6508-3p, hsa-miR-6508-5p, hsa-miR-6509-5p, hsa-miR-651-3p, hsa-miR-6510-5p, hsa-miR-6511a-5p, hsa-miR-6511b-5p,
hsa-miR-6512-3p, hsa-miR-6512-5p, hsa-miR-6513-3p, hsa-miR-6514-3p, hsa-miR-6514-5p, hsa-miR-6515-3p, hsa-miR-6515-5p, hsa-miR-6516-5p, hsa-miR-652-3p, hsa-miR-654-5p, hsa-miR-655-3p, hsa-miR-657, hsa-miR-658, hsa-miR-659-3p, hsa-miR-660-3p, hsa-miR-661, hsa-miR-663a, hsa-miR-663b, hsa-miR-664a-3p, hsa-miR-664b-3p, hsa-miR-665, hsa-miR-668-5p, hsa-miR-670-3p, hsa-miR-670-5p, hsa-miR-671-5p,
hsa-miR-6715a-3p, hsa-miR-6715b-3p, hsa-miR-6718-5p, hsa-miR-6719-3p, hsa-miR-6720-5p, hsa-miR-6721-5p, hsa-miR-6722-3p, hsa-miR-6726-3p, hsa-miR-6727-3p, hsa-miR-6728-3p, hsa-miR-6729-5p, hsa-miR-6730-3p, hsa-miR-6730-5p, hsa-miR-6731-3p, hsa-miR-6731-5p, hsa-miR-6732-5p, hsa-miR-6734-3p, hsa-miR-6734-5p, hsa-miR-6735-3p, hsa-miR-6736-3p, hsa-miR-6737-5p, hsa-miR-6738-3p, hsa-miR-6738-5p, hsa-miR-6739-3p, hsa-miR-6742-3p,
hsa-miR-6742-5p, hsa-miR-6743-3p, hsa-miR-6743-5p, hsa-miR-6744-3p, hsa-miR-6744-5p, hsa-miR-6745, hsa-miR-6746-5p, hsa-miR-6747-3p, hsa-miR-6747-5p, hsa-miR-6748-3p, hsa-miR-6748-5p, hsa-miR-6749-3p, hsa-miR-6749-5p, hsa-miR-675-5p, hsa-miR-6750-5p, hsa-miR-6751-3p, hsa-miR-6751-5p, hsa-miR-6752-3p, hsa-miR-6752-5p, hsa-miR-6754-5p, hsa-miR-6755-5p, hsa-miR-6756-5p, hsa-miR-6757-5p, hsa-miR-6758-5p, hsa-miR-6759-3p,
hsa-miR-6759-5p, hsa-miR-676-3p, hsa-miR-676-5p, hsa-miR-6760-5p, hsa-miR-6761-3p, hsa-miR-6761-5p, hsa-miR-6762-3p, hsa-miR-6763-3p, hsa-miR-6763-5p, hsa-miR-6764-3p, hsa-miR-6764-5p, hsa-miR-6765-3p, hsa-miR-6765-5p, hsa-miR-6766-5p, hsa-miR-6767-3p, hsa-miR-6768-3p, hsa-miR-6768-5p, hsa-miR-6769a-5p, hsa-miR-6769b-3p, hsa-miR-6769b-5p, hsa-miR-6770-3p, hsa-miR-6770-5p, hsa-miR-6771-3p, hsa-miR-6771-5p, hsa-miR-6772-3p,
hsa-miR-6772-5p, hsa-miR-6774-5p, hsa-miR-6775-5p, hsa-miR-6776-5p, hsa-miR-6777-3p, hsa-miR-6777-5p, hsa-miR-6778-3p, hsa-miR-6778-5p, hsa-miR-6779-3p, hsa-miR-6779-5p, hsa-miR-6780a-5p, hsa-miR-6780b-5p, hsa-miR-6781-5p, hsa-miR-6782-5p, hsa-miR-6783-3p, hsa-miR-6783-5p, hsa-miR-6784-3p, hsa-miR-6785-5p, hsa-miR-6786-3p, hsa-miR-6787-3p, hsa-miR-6787-5p, hsa-miR-6788-5p, hsa-miR-6789-3p, hsa-miR-6790-3p, hsa-miR-6791-3p,
hsa-miR-6792-3p, hsa-miR-6792-5p, hsa-miR-6793-3p, hsa-miR-6793-5p, hsa-miR-6794-5p, hsa-miR-6795-3p, hsa-miR-6795-5p, hsa-miR-6796-5p, hsa-miR-6797-3p, hsa-miR-6797-5p, hsa-miR-6798-3p, hsa-miR-6798-5p, hsa-miR-6799-3p, hsa-miR-6799-5p, hsa-miR-6800-5p, hsa-miR-6801-3p, hsa-miR-6801-5p, hsa-miR-6802-5p, hsa-miR-6803-5p, hsa-miR-6804-3p, hsa-miR-6804-5p, hsa-miR-6805-5p, hsa-miR-6806-5p, hsa-miR-6807-5p, hsa-miR-6808-3p,
hsa-miR-6808-5p, hsa-miR-6809-3p, hsa-miR-6809-5p, hsa-miR-6810-3p, hsa-miR-6810-5p, hsa-miR-6811-3p, hsa-miR-6811-5p, hsa-miR-6812-3p, hsa-miR-6812-5p, hsa-miR-6813-5p, hsa-miR-6814-3p, hsa-miR-6814-5p, hsa-miR-6815-3p, hsa-miR-6815-5p, hsa-miR-6816-5p, hsa-miR-6817-3p, hsa-miR-6817-5p, hsa-miR-6818-3p, hsa-miR-6818-5p, hsa-miR-6819-5p, hsa-miR-6820-3p, hsa-miR-6820-5p, hsa-miR-6821-3p, hsa-miR-6821-5p, hsa-miR-6822-5p,
hsa-miR-6823-3p, hsa-miR-6823-5p, hsa-miR-6824-3p, hsa-miR-6825-5p, hsa-miR-6826-3p, hsa-miR-6826-5p, hsa-miR-6827-3p, hsa-miR-6827-5p, hsa-miR-6828-5p, hsa-miR-6829-3p, hsa-miR-6829-5p, hsa-miR-6830-3p, hsa-miR-6831-5p, hsa-miR-6832-5p, hsa-miR-6833-3p, hsa-miR-6834-5p, hsa-miR-6835-3p, hsa-miR-6835-5p, hsa-miR-6836-5p, hsa-miR-6837-5p, hsa-miR-6838-3p, hsa-miR-6838-5p, hsa-miR-6839-3p, hsa-miR-6840-3p, hsa-miR-6842-3p,
hsa-miR-6842-5p, hsa-miR-6843-3p, hsa-miR-6844, hsa-miR-6845-3p, hsa-miR-6846-3p, hsa-miR-6846-5p, hsa-miR-6847-3p, hsa-miR-6848-3p, hsa-miR-6848-5p, hsa-miR-6849-3p, hsa-miR-6851-5p, hsa-miR-6852-3p, hsa-miR-6852-5p, hsa-miR-6853-3p, hsa-miR-6853-5p, hsa-miR-6854-5p, hsa-miR-6856-5p, hsa-miR-6857-5p, hsa-miR-6858-3p, hsa-miR-6858-5p, hsa-miR-6859-3p, hsa-miR-6859-5p, hsa-miR-6862-3p, hsa-miR-6864-3p, hsa-miR-6865-3p,
hsa-miR-6865-5p, hsa-miR-6867-3p, hsa-miR-6867-5p, hsa-miR-6868-5p, hsa-miR-6869-3p, hsa-miR-6869-5p, hsa-miR-6870-5p, hsa-miR-6871-3p, hsa-miR-6872-5p, hsa-miR-6873-3p, hsa-miR-6873-5p, hsa-miR-6874-5p, hsa-miR-6875-3p, hsa-miR-6875-5p, hsa-miR-6876-3p, hsa-miR-6876-5p, hsa-miR-6877-5p, hsa-miR-6878-3p, hsa-miR-6878-5p, hsa-miR-6880-5p, hsa-miR-6882-3p, hsa-miR-6883-5p, hsa-miR-6884-3p, hsa-miR-6884-5p, hsa-miR-6885-5p,
hsa-miR-6887-3p, hsa-miR-6887-5p, hsa-miR-6888-3p, hsa-miR-6888-5p, hsa-miR-6889-5p, hsa-miR-6890-3p, hsa-miR-6890-5p, hsa-miR-6892-3p, hsa-miR-6892-5p, hsa-miR-6893-3p, hsa-miR-6893-5p, hsa-miR-6894-5p, hsa-miR-6895-3p, hsa-miR-6895-5p, hsa-miR-7-5p, hsa-miR-708-5p, hsa-miR-7106-5p, hsa-miR-7107-5p, hsa-miR-7108-3p, hsa-miR-7109-3p, hsa-miR-7109-5p, hsa-miR-711, hsa-miR-7110-3p, hsa-miR-7110-5p, hsa-miR-7111-5p,
hsa-miR-7112-3p, hsa-miR-7113-3p, hsa-miR-7113-5p, hsa-miR-7114-5p, hsa-miR-7150, hsa-miR-7151-3p, hsa-miR-7152-3p, hsa-miR-7154-3p, hsa-miR-7156-5p, hsa-miR-7157-5p, hsa-miR-7158-3p, hsa-miR-7159-3p, hsa-miR-7160-3p, hsa-miR-7160-5p, hsa-miR-7161-3p, hsa-miR-7162-3p, hsa-miR-744-3p, hsa-miR-744-5p, hsa-miR-7515, hsa-miR-758-3p, hsa-miR-759, hsa-miR-761, hsa-miR-762, hsa-miR-764, hsa-miR-765,
hsa-miR-766-3p, hsa-miR-766-5p, hsa-miR-767-5p, hsa-miR-769-5p, hsa-miR-770-5p, hsa-miR-7703, hsa-miR-7704, hsa-miR-7705, hsa-miR-7706, hsa-miR-7846-3p, hsa-miR-7847-3p, hsa-miR-7851-3p, hsa-miR-7852-3p, hsa-miR-7855-5p, hsa-miR-7973, hsa-miR-7974, hsa-miR-7977, hsa-miR-802, hsa-miR-8052, hsa-miR-8054, hsa-miR-8055, hsa-miR-8057, hsa-miR-8060, hsa-miR-8061, hsa-miR-8062,
hsa-miR-8064, hsa-miR-8066, hsa-miR-8067, hsa-miR-8072, hsa-miR-8073, hsa-miR-8076, hsa-miR-8077, hsa-miR-8079, hsa-miR-8080, hsa-miR-8081, hsa-miR-8082, hsa-miR-8084, hsa-miR-8085, hsa-miR-8485, hsa-miR-873-5p, hsa-miR-874-3p, hsa-miR-874-5p, hsa-miR-876-3p, hsa-miR-877-3p, hsa-miR-877-5p, hsa-miR-885-3p, hsa-miR-885-5p, hsa-miR-887-5p, hsa-miR-888-5p, hsa-miR-889-3p,
hsa-miR-890, hsa-miR-891a-3p, hsa-miR-891b, hsa-miR-892c-3p, hsa-miR-892c-5p, hsa-miR-9-3p, hsa-miR-9-5p, hsa-miR-921, hsa-miR-922, hsa-miR-92a-1-5p, hsa-miR-92a-2-5p, hsa-miR-92a-3p, hsa-miR-92b-3p, hsa-miR-92b-5p, hsa-miR-93-3p, hsa-miR-93-5p, hsa-miR-933, hsa-miR-935, hsa-miR-937-5p, hsa-miR-939-3p, hsa-miR-939-5p, hsa-miR-940, hsa-miR-941, hsa-miR-942-5p, hsa-miR-95-3p,
hsa-miR-95-5p, hsa-miR-9500, hsa-miR-96-3p, hsa-miR-96-5p, hsa-miR-98-5p, hsa-miR-99a-3p, hsa-miR-99a-5p

microRNA set: transcription by RNA polymerase II (GO:0006366)
